# Lung V2 (HLCA)-ann Level 4-AT2 Proliferating

Organism: Homo sapiens
Source: Enrichr library Azimuth 2023
Set type: marker genes of a cell type
Resource: https://azimuth.hubmapconsortium.org/

Genes (9):
- LSM3 (LSM3 homolog, U6 small nuclear RNA and mRNA degradation associated)
- CENPW (centromere protein W)
- UBE2C (ubiquitin conjugating enzyme E2 C)
- EMP2 (epithelial membrane protein 2)
- DHFR (dihydrofolate reductase)
- PRC1 (protein regulator of cytokinesis 1)
- CKS1B (CDC28 protein kinase regulatory subunit 1B)
- EIF1AX (eukaryotic translation initiation factor 1A X-linked)
- MRPL14 (mitochondrial ribosomal protein L14)
